Cell type: Endothelial cell, Primary visual cortex
Species: Mus musculus
Database: CellMarker 2.0
Cell Ontology: CL:0000115
Papers: Vision-dependent specification of cell types and function in the developing cortex. Cell 2022 (PMID 35063073)
Tissue: Primary visual cortex
Condition: normal

Marker genes (3):
- Flt1 (FMS-like tyrosine kinase 1): experiment (PMID 35063073)
- Pecam1 (platelet/endothelial cell adhesion molecule 1): experiment (PMID 35063073)
- Mecom (MDS1 and EVI1 complex locus): experiment (PMID 35063073)
